microRNA: rno-let-7e-5p
Species: Rattus norvegicus
Database: miRDB v6.0
Method: targets predicted by MirTarget, scored from 50 to 100; a score above 80 is most likely real

Predicted targets, score 80 to 90 (90):
Itgal, Cbx2, Mapk8, Slc35d2, Kdm3a, Aen, Slc6a1, Tmem198b, Ercc6, Prmt2ip, Begain, Stk40, Zfp275, Hip1, Limd2, Rfx6, Prtg, Irs2, Ddi2, Smarcad1, Grid2ip, Ppargc1b, C15h8orf58, Virma, Hectd2,
Ngf, Slc20a1, Tbkbp1, Dcph1, Map4k3, Taf9b, Il6, Nipal4, Med8, Kif2b, Brd3, P4ha2, Cnot6l, Prl3b1, Tgfbr1, Ammecr1l, Fam135a, Mier1, Mycn, Zfp282, Lipt2, Plekha8, Soat2, Apbb3, Saxo2,
Abcb9, Dtx2, Mdfi, Plekho1, Liph, Gpr132, Ints2, Rdx, Mycbp, Efhd2, Pbx2, Ago3, Cldn12, Slc12a9, Fras1, Zmat4, Dcaf15, Scyl3, Rcn1, B3gnt7, Wnt9b, B3galt1, Drc5, Clasp2, Rasgrp1,
Fzd4, Olr1, B3galt4, Kctd17, Elp1, Snx16, Nphp3, Cercam, Sec16b, Fnip1, Amt, Thoc2, Tnfrsf1b, Smim3, Ndst2

Predicted targets, score 90 to 100 (55):
- Rab11fip4 (RAB11 family interacting protein 4)
- Adrb3 (adrenoceptor beta 3)
- Tspan5 (tetraspanin 5)
- Msantd5 (Myb/SANT DNA binding domain containing 5)
- Masp1 (MBL associated serine protease 1)
- Fign (fidgetin, microtubule severing factor)
- Zfp583 (zinc finger protein 583)
- Edn1 (endothelin 1)
- Ahctf1 (AT hook containing transcription factor 1)
- Tmprss2 (transmembrane serine protease 2)
- Ptafr (platelet-activating factor receptor)
- Pla2g3 (phospholipase A2, group III)
- Rpusd3 (RNA pseudouridine synthase D3)
- Has2 (hyaluronan synthase 2)
- Zfyve26 (zinc finger FYVE-type containing 26)
- Nme4 (NME/NM23 nucleoside diphosphate kinase 4)
- Ccdc134 (coiled-coil domain containing 134)
- Col4a1 (collagen type IV alpha 1 chain)
- Adamts15 (ADAM metallopeptidase with thrombospondin type 1 motif, 15)
- Igf2bp2 (insulin-like growth factor 2 mRNA binding protein 2)
- Nme6 (NME/NM23 nucleoside diphosphate kinase 6)
- Vstm5 (V-set and transmembrane domain containing 5)
- Pgrmc1 (progesterone receptor membrane component 1)
- Acvr1c (activin A receptor type 1C)
- Pbx1 (PBX homeobox 1)
- Pxdn (peroxidasin)
- Lrig2 (leucine-rich repeats and immunoglobulin-like domains 2)
- Ehhadh (enoyl-CoA hydratase and 3-hydroxyacyl CoA dehydrogenase)
- Ddx19b (DEAD-box helicase 19B)
- Acer1 (alkaline ceramidase 1)
- Cdc34 (cell division cycle 34, ubiquitin conjugating enzyme)
- Fbxl12 (F-box and leucine-rich repeat protein 12)
- Tmem65 (transmembrane protein 65)
- Gxylt1 (glucoside xylosyltransferase 1)
- Gatm (glycine amidinotransferase)
- Adrb2 (adrenoceptor beta 2)
- Faslg (Fas ligand)
- Mapk6 (mitogen-activated protein kinase 6)
- Adamts12 (ADAM metallopeptidase with thrombospondin type 1 motif, 12)
- Wnt9a (Wnt family member 9A)
- Gng5 (G protein subunit gamma 5)
- Zfp512b (zinc finger protein 512B)
- Pbx3 (PBX homeobox 3)
- Prpf38b (pre-mRNA processing factor 38B)
- Ddx19a (DEAD-box helicase 19A)
- Pald1 (phosphatase domain containing, paladin 1)
- Coil (coilin)
- Slc2a12 (solute carrier family 2 member 12)
- Tyk2 (tyrosine kinase 2)
- Hic2 (HIC ZBTB transcriptional repressor 2)
- Arhgap12 (Rho GTPase activating protein 12)
- Lin28a (lin-28 RNA binding posttranscriptional regulator A)
- Snn (stannin)
- Xkr8 (XK related 8)
- Kiaa0930 (KIAA0930 homolog)

Transcript models since retired from RefSeq, score 80 or more (1):
NM_053484
